Compound: TRIFLUPROMAZINE
Species: Homo sapiens
Database: DGIdb

Targets (8):
- CHRM1 (cholinergic receptor muscarinic 1): TEND, TdgClinicalTrial
- HTR2B (5-hydroxytryptamine receptor 2B): TEND, TTD, TdgClinicalTrial
- CYP1A2 (cytochrome P450 family 1 subfamily A member 2): DTC
- CYP2D6 (cytochrome P450 family 2 subfamily D member 6 (gene/pseudogene)): DTC
- DRD1 (dopamine receptor D1): DTC, TEND, TdgClinicalTrial
- DRD2 (dopamine receptor D2): inhibitor; ChEMBL, TEND, TdgClinicalTrial
- TP53 (tumor protein p53): DTC
- CHRM2 (cholinergic receptor muscarinic 2): TEND, TdgClinicalTrial
